Transcriptional regulation by RUNX3
Rattus norvegicus, Reactome, Enrichment Map gene sets

Identifier: 10186781
Note: members projected from human orthologs

Genes (68):
- Psmc3 (proteasome 26S subunit, ATPase 3)
- Psmb1 (proteasome 20S subunit beta 1)
- Psmd6 (proteasome 26S subunit, non-ATPase 6)
- Psmd3 (proteasome 26S subunit, non-ATPase 3)
- Psmb7 (proteasome 20S subunit beta 7)
- Psma2 (proteasome 20S subunit alpha 2)
- Tead1 (TEA domain transcription factor 1)
- Zfhx3 (zinc finger homeobox 3)
- Psmb5 (proteasome 20S subunit beta 5)
- Tead4 (TEA domain transcription factor 4)
- Psma5 (proteasome 20S subunit alpha 5)
- Psmc5 (proteasome 26S subunit, ATPase 5)
- Adrm1 (ADRM1 26S proteasome ubiquitin receptor)
- Smad4 (SMAD family member 4)
- Smad3 (SMAD family member 3)
- Psmd7 (proteasome 26S subunit, non-ATPase 7)
- Psmb2 (proteasome 20S subunit beta 2)
- Psma4 (proteasome 20S subunit alpha 4)
- Mdm2 (MDM2 proto-oncogene)
- Ccnd1 (cyclin D1)
- Psma1 (proteasome 20S subunit alpha 1)
- Psma7 (proteasome 20S subunit alpha 7)
- Maml1 (mastermind-like transcriptional coactivator 1)
- Tp53 (tumor protein p53)
- Psmd1 (proteasome 26S subunit, non-ATPase 1)
- Psmd2 (proteasome 26S subunit ubiquitin receptor, non-ATPase 2)
- Kat2b (lysine acetyltransferase 2B)
- Psmb3 (proteasome 20S subunit beta 3)
- Kat2a (lysine acetyltransferase 2A)
- Psma3 (proteasome 20S subunit alpha 3)
- Maml3 (mastermind-like transcriptional coactivator 3)
- Ep300 (EP300 lysine acetyltransferase)
- Runx3 (RUNX family transcription factor 3)
- Psmd14 (proteasome 26S subunit, non-ATPase 14)
- Psmd12 (proteasome 26S subunit, non-ATPase 12)
- Tcf7l1 (transcription factor 7 like 1)
- Tead3 (TEA domain transcription factor 3)
- Tcf7 (transcription factor 7)
- Psmd8 (proteasome 26S subunit, non-ATPase 8)
- Psmc4 (proteasome 26S subunit, ATPase 4)
- Yap1 (Yes1 associated transcriptional regulator)
- Src (SRC proto-oncogene, non-receptor tyrosine kinase)
- Smurf1 (SMAD specific E3 ubiquitin protein ligase 1)
- Hdac4 (histone deacetylase 4)
- Rbpj (recombination signal binding protein for immunoglobulin kappa J region)
- Maml2 (mastermind-like transcriptional coactivator 2)
- Psmc6 (proteasome 26S subunit, ATPase 6)
- Tgfb1 (transforming growth factor, beta 1)
- Psmd11 (proteasome 26S subunit, non-ATPase 11)
- Ubb (ubiquitin B)
- Smurf2 (SMAD specific E3 ubiquitin protein ligase 2)
- Psmb6l1 (proteasome 20S subunit beta 6 like 1)
- Rps27a (ribosomal protein S27a)
- Psmc1 (proteasome 26S subunit, ATPase 1)
- Snw1 (SNW domain containing 1)
- Cbfb (core-binding factor subunit beta)
- Psmc2 (proteasome 26S subunit, ATPase 2)
- Psmb4 (proteasome 20S subunit beta 4)
- Ubbl1 (ubiquitin B like 1)
- Ctnnb1 (catenin beta 1)
- Psmd13 (proteasome 26S subunit, non-ATPase 13)
- Lef1 (lymphoid enhancer binding factor 1)
- Crebbp (CREB binding lysine acetyltransferase)
- Psmb6 (proteasome 20S subunit beta 6)
- Psma6 (proteasome 20S subunit alpha 6)
- Tcf7l2 (transcription factor 7 like 2)
- Ubc (ubiquitin C)
- Tead2 (TEA domain transcription factor 2)
